Relations of Homo sapiens SELENOP in curated interaction databases, through Pathway Commons

SELENOP interacts with EGFR (IntAct/BioGRID) [PMID 20029029, 31980649]; EP300 (BioGRID) [PMID 21988832]; MEOX2 (BioGRID) [PMID 16335786]; OBSL1 (BioGRID) [PMID 31343991]; THRA (BioGRID) [PMID 15604093]; VHL (BioGRID) [PMID 35205757].